Organism: Caenorhabditis elegans
Source: WormBase phenotype annotations

Genes whose perturbation gives this phenotype (1):
- hsf-1 (Heat shock transcription factor hsf-1): (RNAi) WBPaper00060029

Phenotype: thermorecovery reduced
Animals exhibit reduced recovery from heat stress compared to controls. Reduced recovery may be indicated, for example, by a decrease in normal movement, such as uncoordinated or jerky movement or paralysis, compared to controls.
Identifier: WBPhenotype:0002646
Synonyms: heat stress recovery reduced
Parent terms: is a thermorecovery abnormal
